Phenotype: Single ventricle
Species: Homo sapiens
Database: Human Phenotype Ontology gene annotations
Description: The presence of only one working lower chamber in the heart, usually with a virtual absence of the ventricular septum and usually present in conjunction with double inlet left or right ventricle.
Identifier: HP:0001750
Synonyms: Common ventricle
Parent terms: is a Abnormal cardiac ventricle morphology
Child terms with annotated genes: Double inlet left ventricle (3); Double inlet right ventricle (1); Single ventricle of indeterminate morphology (1)

Genes with this phenotype in their diseases (8):
- CIROP (ciliated left-right organizer metallopeptidase): visceral heterotaxy 12 (OMIM:619702, 4/21)
- GDF1 (growth differentiation factor 1): right atrial isomerism (OMIM:208530); congenital heart defects, multiple types, 6 (OMIM:613854)
- NODAL (nodal growth differentiation factor): heterotaxy, visceral, 5, autosomal (OMIM:270100, 7/14)
- NSDHL (NAD(P) dependent 3-beta-hydroxysteroid dehydrogenase NSDHL): CHILD syndrome (OMIM:308050)
- SIX3 (SIX homeobox 3): holoprosencephaly 2 (OMIM:157170)
- STRA6 (signaling receptor and transporter of retinol STRA6): microphthalmia, syndromic 9 (OMIM:601186, 1/3)
- TXNDC15 (thioredoxin domain containing 15): meckel syndrome 14 (OMIM:619879, 1/1)
- ZIC3 (Zic family zinc finger 3): heterotaxy, visceral, 1, X-linked (OMIM:306955, 3/20)

Genes in whose patients this phenotype was looked for and not seen (2):
- KDM6A (lysine demethylase 6A): Kabuki syndrome 1 (OMIM:147920, 0/2)
- KMT2D (lysine methyltransferase 2D): Kabuki syndrome 1 (OMIM:147920, 0/2)

Further genes annotated to more specific terms (3):
- PLD1 (phospholipase D1)
- PLXND1 (plexin D1)
- MAPKAPK5 (MAPK activated protein kinase 5)
